Organism: Homo sapiens
Source: Harmonizome dataset CTD Gene-Chemical Interactions
Set type: chemical
Association: gene-chemical associations by manual literature curation
Measurement: association by literature curation

Genes (325):
SNAPC1, GSTO1, SRC, VAT1L, IGF1R, IL6, HLA-B, SEC16B, GLIPR2, H3-4, IL2, BCAP29, SMAD3, LHFPL2, HMOX1, RWDD2B, PSIP1, SOD2, ITGB3, PRKAA2, LTA, ATF7IP, HMGCR, GTPBP2, DAB2,
FRS2, JPH2, TBKBP1, PARP1, IDI1, TMCC1, GRAMD2B, FDFT1, IL4, SLC2A4, PDPK1, ESPL1, UBA7, DDHD1, IL1A, PPME1, SECISBP2, RUSC2, TP53I3, ACOT13, NCOA4, RCC1L, COQ8B, DMRT2, ZNF853,
FERMT2, DHRS7, NOCT, PTPN1, SLFN12L, REPIN1, IL10, CDT1, HCFC2, ZWINT, JUN, MUS81, XPC, AKT1, MYH2, BCL7C, SQSTM1, ZNF384, ACTN2, TAP2, RGPD1, COL6A2, RELA, TNFRSF10B, CCBE1,
TAP1, HDAC1, GPC1, SNF8, NEDD4L, GLUL, SURF2, IRS2, UBTD2, NR2F1, TRIT1, WIPF2, MYH8, PKP4, ATN1, RHOA, IGFBP3, NQO2, IFRD1, CEP128, TXNRD1, CASP9, GEMIN8, MASTL, CUL3,
SRXN1, RECQL4, PALLD, EPB41L5, MYH3, STAT3, VLDLR, CALHM5, DCHS1, TMEM63B, PRPH, SLC38A2, BICD1, LDLR, AKAP8L, MEGF6, CAMKMT, NCAPG2, HEMK2, CEP120, MYL11, TNS1, KLHL21, TRIM22, CRIP2,
MAP3K7CL, KAT8, CARMIL2, FGFR1OP2, MSRB3, IL1B, NCOA7, TRDN, FHL3, AMIGO2, H4C14, RIOK3, FADS1, ETNK1, BPGM, KIAA1614, RFLNB, TIMP1, STK25, CNN1, TP53, TENM3, GTF2H4, PPP1R3D, TPM1,
ITM2B, ERBB2, EML2, NT5C, PPP1R12B, YRDC, ANKRD39, PUDP, IREB2, CDK6, FBXW8, HMGA2, AGTPBP1, KIF1B, CHEK1, NFE2L2, IFNGR1, KEAP1, SLC38A1, FADS2, FHL2, ASNS, SSH3, SOD1, MYH6,
CXCL8, NLRP1, MAPK1, SLC25A29, HPSE, ARL2BP, IL23A, NAV3, C9orf40, SHROOM3, MRM3, STC2, ARSB, DOCK9, RND3, SLC3A2, PRPF18, AKR1C2, SQLE, AKR1C1, MGAT5B, PIGR, ACTR5, MCM10, CDKN1A,
RNF141, CXCR2, SLC1A4, PEX16, MAPK3, DNAJB4, SMIM7, MRPL54, EIF4EBP1, PLCB1, TENT4B, SIN3B, LMOD1, TOGARAM1, SMAD4, TNIP1, HSPA2, TGFB1I1, SORBS2, F2, TMEM200A, PDP2, CXCR1, AFAP1L1, SH3BGRL2,
NDUFA6, SCCPDH, GBP1, SESN2, N4BP2, PCOLCE, ADAM15, PLAT, SELENOH, CASQ1, FBLN1, ATP2A1, PCMTD2, NAF1, CTDSP1, TGFB2, ARHGAP21, PRSS1, DCLK2, KIRREL3, PTGS2, SGO1, KIF20B, TEX30, RBP1,
NRG1, FGF2, JADE2, CES2, PKN3, CASP3, MAP3K6, SELENOM, NQO1, AURKB, EPB41L3, MAPK7, MAP1A, IRS1, PARP9, ZNF516, CYP51A1, DHCR24, SLC39A1, ADI1, RFT1, PM20D2, CAT, EGFR, LRRC8D,
MAP9, KRT6B, LPAR1, RAD51, UBR7, TERT, TSLIG3C, ITFG2, GMEB1, HEATR5A, CRYAB, TUFT1, MAZ, LPXN, TNF, HDDC2, GAS6, SNX30, NOL3, ELK3, EPB41L2, HSPA1A, IL15, STXBP2, CCN2,
FBXL6, MIF, TMEM242, GCLM, UBR3, ECM1, OAS2, IL13, MSMO1, MAP4, MAMDC2, BAP1, ANO8, DCBLD2, LIMCH1, LRRC42, NOS3, PSMB8, COL7A1, IFIT2, SPPL2A, SMAD2, TOP3A, LMCD1, AS3MT

Gene list: monomethylarsonous acid
Link: http://ctdbase.org/detail.go?type=chem&acc=C406082
